Gene set: Allergy to peanuts
Species: Homo sapiens
Database: Enrichr library DisGeNET
Set type: genes associated with a disease
Resource: https://www.disgenet.org

Genes (13):
AHR, CRX, FLG, HLA-DPB1, HLA-DQB1, HLA-DRB1, IL13, IL5, IL9, RBM45, RPGR, SDS, WDR11
